Organism: Homo sapiens
Source: Probes & Drugs

Targets (7):
- PARP1 (poly(ADP-ribose) polymerase 1): biochemical pActivity 5.23
- PARP10 (poly(ADP-ribose) polymerase family member 10): biochemical pActivity 5.27
- PARP2 (poly(ADP-ribose) polymerase 2): biochemical pActivity 5.38
- PARP3 (poly(ADP-ribose) polymerase family member 3): biochemical pActivity 4.89
- PARP4 (poly(ADP-ribose) polymerase family member 4): biochemical pActivity 4.48
- TNKS (tankyrase): biochemical pActivity 6.43
- TNKS2 (tankyrase 2): biochemical pActivity 7.15

Compound: CHEMBL3593715
